# Cri-du-Chat Syndrome

Organism: Homo sapiens
Source: DisGeNET, all sources
Class: Disease or Syndrome

Score 0.3 or more (3):
CTNND2 TERT SEMA5A

Score below 0.1, mostly text-mined (8):
- TRPV6 (transient receptor potential cation channel subfamily V member 6)
- DNAH5 (dynein axonemal heavy chain 5)
- EGR1 (early growth response 1)
- HTC2 (hypertrichosis 2 (generalized, congenital))
- SLC6A3 (solute carrier family 6 member 3)
- IL33R (interleukin 33 receptor)
- SMUG1 (single-strand-selective monofunctional uracil-DNA glycosylase 1)
- MRPL36 (mitochondrial ribosomal protein L36)

UMLS: C0010314
